Organism: Mus musculus
Source: miEAA, GO Annotations indirect mature

microRNAs (1):
mmu-miR-3065-5p

microRNA set: positive regulation of type III interferon production (GO:0034346)
